Phenotype: chemical compound accumulation: increased (aspartic acid)
Species: Saccharomyces cerevisiae S288C
Database: Saccharomyces Genome Database phenotype annotations
Parent terms: is a chemical compound accumulation: increased

Genes whose perturbation gives this phenotype (1):
- SIR3 (chromatin-silencing protein SIR3): null, systematic mutation set PMID:27693354
